BRAF
Homo sapiens, miEAA, miRTarBase mature

microRNAs (6):
- hsa-miR-579-3p
- hsa-miR-143-3p
- hsa-miR-744-5p
- hsa-miR-378a-5p
- hsa-miR-191-5p
- hsa-miR-145-5p
